Organism: Homo sapiens
Source: Enrichr library COVID-19 Related Gene Sets 2021
Set type: gene sets from coronavirus studies: infection signatures, host interactors and screen hits
Resource: https://maayanlab.cloud/covid19/

Genes (457):
ABHD5, ACE2, ACKR4, ACOT7, ADCK1, ADGRF1, ADH4, ADH6, ADI1, ADNP2, AGMAT, AGPS, AGR2, AHCYL2, AIMP2, AKR1B10, ALDH1A1, ALDH3B1, ALDOB, ALG2, ALG3, ALG5, ALKBH2, AMD1, AMT,
ANAPC5, ANPEP, ANXA10, ANXA13, APOB, APOC3, APRT, ARFRP1, ARG2, ASCC3, ATF5, ATOX1, ATP2B1, ATP6V0A2, ATP6V0D1, ATP9B, AUNIP, AVEN, BAAT, BANK1, BCL7C, BICC1, BIRC5, BLM, BMAL2,
BORCS7, BORCS8, BPGM, BRINP3, C4BPB, CA13, CA2, CALR, CCAR1, CD24, CD36, CD55, CDC20, CDC45, CDCA5, CDIP1, CENPM, CENPU, CEP170B, CEP55, CHAC1, CHAF1B, CHUK, CISD1, CLDN1,
CLIC5, CLP1, CLSPN, CLTB, CNOT10, COMMD4, COMMD7, COPS9, COX11, CPPED1, CREM, CRNKL1, CSRP1, CTNS, CTSE, CTSL, CYB561A3, CYBRD1, CYP2C18, CYP2C19, CYP4V2, DCDC2, DDX23, DDX56, DENR,
DGAT1, DGCR8, DHRS11, DKC1, DKK1, DNAJA1, DNAJB11, DNAJB9, DNAJC10, DNAJC9, DNMT1, DPH2, DPM2, DTL, E2F1, E2F2, EBNA1BP2, EDEM3, EI24, EIF2B2, EIF5A2, ELOVL7, EMG1, ENDOD1, ENTPD7,
EXO1, EXOC6B, EXOSC8, FAABTP, FABP5, FABP6, FAM111A, FAM111B, FANCE, FEN1, FIZ1, FKBP11, FKBP4, FKTN, FLVCR2, FOXM1, FSIP2, GALNT7, GDPD3, GEMIN6, GFM1, GINS1, GLE1, GLRX2, GLTPD2,
GMNN, GNL3L, GNPNAT1, GPAT3, GPATCH4, GPD1, GPRC5A, GPS1, GPS2, GPX8, GRHL3, GSTM4, GTF2A2, GTF3C6, GUCA2A, HAT1, HELLS, HGH1, HGSNAT, HM13, HMGN2, HNRNPAB, HNRNPM, HOPX, HPGD,
HSP90AA1, HSP90AB1, HSPA8, HUS1, HYOU1, IDH3A, IGFBPL1, IL1R2, IL1RN, IMP3, IMP4, IPO13, IPO4, IPO9, IQGAP3, ITM2A, KATNA1, KCTD12, KIF21A, KITLG, KRT18, KRT6B, KRT8, LAMTOR1, LCLAT1,
LRRC14, LRRC59, LYAR, LYPD6B, MAGEF1, MAOB, MAST3, MATCAP1, MBNL3, MCM3, MCM5, MCM6, MCM8, MEP1B, METTL13, METTL4, MFSD1, MICAL2, MKI67, MLKL, MOB3B, MOCOS, MPC1, MRM2, MRPL19,
MRPL20, MRPL47, MSH2, MSX2, MT1E, MT1F, MT1G, MT2A, MTCH2, MTHFD1, MTTP, MUC2, MUC6, MYBL1, MYO19, MYO5C, NAA10, NAGK, NAT10, NBN, NCBP1, NCOA5, NDC80, NDUFB10, NDUFB9,
NETO2, NFKBID, NGDN, NHP2, NME1, NMI, NMUR2, NOL11, NOL6, NOLC1, NOP2, NOP56, NOP58, NOS2, NR4A1, NR4A2, NRARP, NUCB2, NUP35, NUP93, NXF1, ODC1, OIP5, OXCT1, PAQR4,
PARP9, PCNA, PGD, PGP, PHGR1, PID1, PKD2, PLA2G10, PLA2G4F, PLBD1, PLK2, PLLP, PLSCR1, PMM2, PNO1, POGLUT1, POLD3, POLE2, POLR1A, POLR1B, POLR2L, PPIF, PPIL1, PPT1, PRIM2,
PRMT6, PROSER1, PRPF3, PRPF31, PRPF4, PRSS16, PSAT1, PSMC3, PSMC4, PSMD1, PSMD14, PSMD2, PSMD9, PSMG1, PTBP1, PTP4A1, PUS1, RAB12, RAB18, RAD51C, RAE1, RARRES1, RBM14, RBMXL1, RBP2,
REG4, REV3L, REXO2, RFC3, RFC5, RFT1, RGS2, RING1, RNASEH2C, RNF34, RPP25, RRM1, RRM2, RRP15, SDHAF3, SEC11C, SEC61A1, SENP1, SERPINB5, SERTAD4, SF3B4, SFPQ, SFTA2, SFXN2, SGK1,
SH3KBP1, SLC10A2, SLC10A7, SLC17A4, SLC25A11, SLC27A4, SLC35A4, SLC35B1, SLC35D1, SLC36A1, SLC46A3, SLC51B, SLC5A6, SLC6A19, SLC7A9, SMIM15, SMPD1, SMYD5, SNAP23, SNRNP25, SNRNP40, SORT1, SPAG1, SPCS1, SPDEF,
SPINK4, SPRTN, SPTAN1, SRGAP3, SRM, SRPRB, SRSF1, SRSF2, SRSF6, SSPN, SSR3, ST7, STARD3NL, STEAP1, STOX1, STRIP1, SUV39H1, TAF1B, TAPBPL, TATDN2, TBC1D30, TBCB, TCF19, TCTA, TEX261,
TFDP1, THEM4, TIMCC, TIMM10, TIMM17A, TIMM23, TIMM8B, TIMMDC1, TIPIN, TK1, TMCO1, TMEM126B, TMEM185B, TMEM220, TMEM253, TMEM98, TMPO, TMSB4Y, TMT1B, TPCN2, TPM1, TRA2B, TRANK1, TRIAP1, TRIP13,
TRMT10C, TRMT6, TROAP, TUBA1B, TUBA1C, TUBB, TXNDC9, TYW1, UBR7, UBXN8, UGT2B15, URB2, USP1, USP14, USP38, UTP14A, UTP6, VCF2, WDR43, WDR7, XPO4, XPO6, XRCC4, YTHDC2, ZDHHC23,
ZDHHC6, ZNF124, ZNF215, ZNF35, ZNF77, ZWILCH, ZWINT

Gene list: 500 genes up-regulated by SARS-CoV-1 in human intestinal organoids from GSE149312 60h
Study: GSE149312
